# pre-mRNA intronic binding

Organism: Homo sapiens
Source: Harmonizome dataset GO Molecular Function Annotations 2025
Set type: molecular function
Association: gene-molecular function associations from curated gene annotations
Measurement: association by literature curation

Interacting selectively and non-covalently with an intronic sequence of a pre-messenger RNA (pre-mRNA). (Gene Ontology, GO_0097157)

Genes (10):
- RBM24 (RNA binding motif protein 24)
- ELAVL4 (ELAV like RNA binding protein 4)
- RNPC3 (RNA binding region (RNP1, RRM) containing 3)
- RBM41 (RNA binding motif protein 41)
- HNRNPL (heterogeneous nuclear ribonucleoprotein L)
- RBM20 (RNA binding motif protein 20)
- RBM7 (RNA binding motif protein 7)
- RBPMS (RNA binding protein, mRNA processing factor)
- RBM4 (RNA binding motif protein 4)
- PRPF8 (pre-mRNA processing factor 8)

Link: http://amigo.geneontology.org/amigo/term/GO:0097157
